Organism: Macaca mulatta
Source: Gene Ontology annotations
Aspect: biological process
Evidence codes: IBA biological aspect of ancestor; IEA electronic annotation

Genes annotated directly (3):
- SLC22A1 (solute carrier family 22 member 1): involved in, IEA
- SLC22A5 (solute carrier family 22 member 5): involved in, IEA
- SLC6A14 (solute carrier family 6 member 14): involved in, IBA; IEA

GO term: (R)-carnitine transmembrane transport
The process in which (R)-carnitine is transported across a membrane.
Identifier: GO:1902270
Parent terms: is a (R)-carnitine transport; is a carnitine transmembrane transport
